Organism: Rattus norvegicus
Source: Rat Genome Database disease ontology annotations
Evidence codes: ISO sequence orthology; ISS sequence or structural similarity

Genes annotated directly (1):
- Atf6 (activating transcription factor 6): ISO from OMIM; ISO from ClinVar PMID:25741868; ISS from MouseDO

Disease: achromatopsia 7
An achromatopsia that has material basis in homozygous or compound heterozygous mutation in the ATF6 gene on chromosome 1q23.
Identifier: DOID:0110009
Synonyms: ACHM7; ATF6-related condition; ATF6-RELATED DISORDERS
Parent terms: is a autosomal recessive disease; is a achromatopsia
